GTP binding (GO:0005525)
Caenorhabditis elegans, WormEnrichr library GO Molecular Function AutoRIF

Set type: genes linked to the term through PubMed papers that mention both

Genes (171):
lin-45, dop-1, ced-10, mom-5, gbas-1, exoc-8, ced-12, vps-33.1, toca-2, unc-116, nrf-5, unc-108, arx-3, mrck-1, egl-30, dat-1, mig-14, sand-1, ehbp-1, ina-1, daf-4, hpo-30, nab-1, snx-3, npr-4,
eva-1, rab-35, amx-2, chw-1, sbp-1, eral-1, pkc-3, lbp-8, exc-5, mel-11, nekl-2, nekl-3, arx-5, unc-31, syd-1, mlt-2, fem-2, ser-1, glr-1, wsp-1, let-60, rga-2, rab-3, unc-64, mlt-4,
cdc-42, unc-5, gpd-3, wve-1, ral-1, lips-7, Y54E10BR.2, ced-6, ida-1, mcu-1, daf-16, tgn-38, rme-1, egl-43, cam-1, flp-18, sec-8, him-4, dma-1, chdp-1, act-5, madd-3, noah-2, ced-7, max-2,
kri-1, nca-2, lrk-1, F46C5.9, lgg-1, vab-1, dyn-1, mig-10, rabx-5, ndk-1, unc-44, mut-16, unc-77, gpa-3, pmk-3, goa-1, rab-10, eipr-1, unc-13, rho-1, ced-3, mlt-3, grk-2, vang-1, gdh-1,
exc-6, sid-3, inft-2, mtcu-1, jun-1, osg-1, arf-6, tbc-10, par-6, ocr-2, arf-1, mig-2, rsef-1, zmp-1, acs-18, rhgf-2, unc-6, C56E6.2, ttr-11, egl-8, fos-1, eri-1, mttu-1, cyk-1, flp-2,
unc-33, rab-6.2, rab-5, aex-3, rab-7, gck-1, mtcu-2, mrp-1, tbc-2, sem-5, lin-18, evl-20, ced-2, dop-3, dpy-23, madd-4, eef-2, cdh-3, unc-73, unc-53, unc-40, nlp-12, rab-6.1, rme-6, toca-1,
rac-2, lin-17, rme-4, lbp-6, ced-5, ced-1, let-502, mig-39, ckr-2, nmy-2, flcn-1, glo-3, pak-1, cup-5, let-99, gbb-1, gpa-11, chin-1, vps-33.2, gpb-1, egl-10
